PD181690
Homo sapiens, Probes & Drugs

Targets (7):
- PRKAA1 (protein kinase AMP-activated catalytic subunit alpha 1): biochemical pActivity 5.11
- PRKAA2 (protein kinase AMP-activated catalytic subunit alpha 2): biochemical pActivity 5.11
- PRKAB1 (protein kinase AMP-activated non-catalytic subunit beta 1): biochemical pActivity 5.11
- PRKAB2 (protein kinase AMP-activated non-catalytic subunit beta 2): biochemical pActivity 5.11
- PRKAG1 (protein kinase AMP-activated non-catalytic subunit gamma 1): biochemical pActivity 5.11
- PRKAG2 (protein kinase AMP-activated non-catalytic subunit gamma 2): biochemical pActivity 5.11
- PRKAG3 (protein kinase AMP-activated non-catalytic subunit gamma 3): biochemical pActivity 5.11
